# positive regulation of transport

Organism: Homo sapiens
Source: Harmonizome dataset GO Biological Process Annotations 2015
Set type: biological process

Any process that activates or increases the frequency, rate or extent of the directed movement of substances (such as macromolecules, small molecules, ions) into, out of or within a cell, or between cells, by means of some agent such as a transporter or pore. (Gene Ontology, GO_0051050)

Genes (708):
AACS, ABCA1, ABCA12, ABCA7, ABCG1, ABL1, ABL2, ABR, ACHE, ACSL3, ACSL6, ACTN2, ACTN4, ADAM8, ADAM9, ADCYAP1, ADCYAP1R1, ADD1, ADIPOQ, ADIPOR2, ADORA1, ADORA2B, ADORA3, ADRA2A, ADRB1,
AGT, AGTR2, AHCYL1, AHI1, AHSG, AIM2, AKAP6, AKAP9, AKT1, AKT2, ALOX12B, ALOX15B, ANG, ANGPT1, ANK2, ANK3, ANKFY1, ANKRD1, ANP32B, ANXA1, ANXA2, AP1G1, APOA5, APOE, AQP1,
AQP2, ARPP19, ARRB1, ARRB2, ASIC2, ASPNAT, ATAD1, ATG5, ATG7, ATP1B1, ATP1B2, ATP1B3, ATP2B2, ATP5IF1, ATP6AP1, ATP8A1, ATP8A2, AVP, AVPR1A, AXL, AZIN1, AZIN2, AZU1, B3GAT3, BAD,
BAK1, BAMBI, BAX, BCAS3, BCL2, BCL2L11, BCR, BDKRB1, BICD1, BID, BIN1, BLK, BMF, BMP4, BMP6, BMPR1A, C1QTNF1, C1QTNF12, C1QTNF2, C1QTNF3, C2, C2CD2L, C2CD5, C3, C5,
CA2, CACNA1D, CACNA1G, CACNA1H, CACNB2, CADM1, CADPS2, CALR, CALY, CAMK1, CAMK1D, CAMK2A, CAMK4, CAPN10, CAPN3, CARD8, CARMIL2, CARTPT, CASK, CASP1, CASP5, CASP8, CAV1, CAV3, CBL,
CBLL1, CCL19, CCL2, CCL21, CCL3, CCL5, CCR1, CD14, CD19, CD2, CD27, CD274, CD276, CD34, CD36, CD38, CD47, CD58, CD63, CDC42, CDC50A, CDC50B, CDH1, CDH3, CDK1,
CDK5, CDK5R1, CDK5R2, CEMIP, CEP131, CEP290, CFTR, CHERP, CHIA, CHMP2A, CHP1, CHP2, CHRM1, CHRNB2, CIB1, CLEC4E, CLEC5A, CLEC6A, CLEC9A, CLIP3, CLTCL1, CLTRN, CNKSR3, CNST, CNTN1,
CPB2, CRACR2A, CREB1, CREBL2, CRH, CRHR1, CRTAM, CSF1R, CSF3, CTSS, CXCL10, CXCL11, CXCL12, CXCL9, CYBA, CYP4A11, CYP4F2, DAB2, DACT1, DLG1, DMAP1, DMD, DNM1L, DOC2B, DOCK2,
DPP6, DPYSL2, DRD1, DRD2, DRD3, DRD4, DTNBP1, DYNLL1, DYNLL2, E2F1, ECT2, EDA, EDAR, EDN1, EDN3, EDNRA, EDNRB, EGF, EGFR, EHD1, EHD2, EMD, ERBB4, ERFE, F2,
F2R, F2RL1, F2RL3, FCER1A, FCER1G, FCN1, FFAR1, FFAR2, FFAR3, FGA, FGB, FGF12, FGF14, FGF19, FGF21, FGG, FGR, FHL1, FIS1, FLNA, FXYD1, GAB2, GAL, GALR1, GALR2,
GAS6, GATA2, GATA3, GCG, GCK, GDNF, GH1, GHRH, GHRHR, GHRL, GIP, GIPR, GJA1, GLI3, GLMN, GLRA1, GLRX, GLUD1, GLUL, GOLPH3, GOLPH3L, GPC3, GPD1L, GPER1, GPLD1,
GPR68, GREM1, GRIK1, GRK2, GRM6, GSK3A, GSK3B, GSTM2, GSTO1, GZMB, HAP1, HBP1, HCAR2, HCRT, HDAC3, HGS, HIF1A, HIP1, HLA-E, HNRNPK, HOMER1, HSP90AB1, HTR2B, HTR6, HTT,
HYAL2, ICE1, IFNAR1, IFNG, IGF1, IKBKB, IL10, IL12B, IL13, IL18, IL18R1, IL1A, IL1B, IL2, IL23A, IL26, IL33, IL33R, IL4R, IL5, IL6, ILDR1, INHA, INHBA, INHBB,
INPP5K, INS, INSR, IPO5, IRF3, IRS1, IRS2, ISL1, ITGA2, ITGAV, ITGB1, ITGB1BP1, ITLN1, JAK2, JPH2, JUP, KANK1, KCNE1, KCNE5, KCNH2, KCNJ11, KCNJ2, KCNN4, KCNQ1, KHDRBS1,
KIF5B, KISS1R, KMT2A, KNG1, KPNA1, LACRT, LAMP1, LDLRAP1, LEP, LGALS3, LIPG, LMAN2, LPAR3, LRAT, LRP1, MAGI2, MAP2K6, MAPK14, MAPK8, MAPK9, MAVS, MBL2, MCHR1, MCU, MDM2,
MED1, MERTK, MET, MFF, MFGE8, MIB1, MIEF1, MIEF2, MIF, MLC1, MS4A2, MTCL1, MTMR2, MYLK, MYO18A, MYO1C, MYRIP, NCBP2, NCKAP1L, NCS1, NEDD4, NEDD4L, NFKBIA, NKX2-5, NKX3-1,
NKX6-1, NLGN1, NLGN2, NLGN3, NLRP1, NLRP10, NLRP12, NLRP2, NLRP3, NMB, NMT1, NMU, NOD2, NODAL, NOS1, NOS1AP, NPPA, NPPB, NPR1, NPSR1, NPY2R, NR0B2, NR1H2, NR1H3, NTF3,
OAZ1, OAZ2, OGA, OR51E2, ORAI1, OXCT1, OXT, OXTR, P2RX1, P2RX2, P2RX3, P2RX4, P2RX5, P2RX7, P2RY1, P2RY12, P2RY2, PAEP, PANX1, PARK7, PARP1, PAX6, PCK2, PCM1, PCNT,
PCSK9, PDCD5, PDCD6IP, PDGFB, PDGFRB, PDPK1, PDX1, PDZK1, PFKFB2, PFKM, PHPT1, PICK1, PIK3R1, PIK3R2, PINK1, PKD2, PKP2, PLA2G10, PLA2G1B, PLA2G6, PLA2R1, PLB1, PLCB1, PLCG1, PLCG2,
PLK3, PLTP, PMAIP1, PON1, PPARD, PPARG, PPIA, PPID, PPP3CA, PPP3CB, PPP3CC, PPP3R1, PPT1, PRELID1, PRKACA, PRKCD, PRKCE, PRKCI, PRKCZ, PRSS8, PSMD9, PTCH1, PTGER4, PTGS2, PTH,
PTPN11, PTPN23, PTX3, PYCARD, PYDC1, RAB15, RAB21, RAB27A, RAB27B, RAB29, RAB2B, RAB3A, RAB3B, RAB3D, RAB3GAP1, RAB5A, RAB7A, RAB8B, RAB9A, RAPGEF3, RARRES2, RASL10B, RBCK1, RBM22, RBP4,
RBPMS, RELN, RETN, RGCC, RHOA, RHOQ, RIGI, RNF207, RPH3AL, RUNX1, RYR2, S100A1, S100A8, S100A9, SAA1, SCAMP5, SCIN, SCN1B, SCN3B, SCN4B, SCN5A, SCP2, SCYL2, SDC1, SDC4,
SDCBP, SEC16B, SEC24A, SELE, SEMA5A, SERP1, SERPINE1, SFN, SFRP2, SFRP4, SFTPD, SGIP1, SGK1, SGK2, SHANK3, SHH, SIRT1, SLC11A1, SLC1A2, SLC26A6, SLC30A3, SLC30A8, SLC34A1, SLC51B, SLC6A1,
SLC9A1, SMAD3, SMAD4, SMO, SNAPIN, SNCA, SNF8, SNX4, SORBS1, SORL1, SOX11, SOX4, SPACA3, SPHK1, SRC, SRI, STAM, STC1, STIM1, STIM2, STING1, STK39, STX18, STX1A, STX1B,
STX4, STXBP1, STXBP5, STXBP5L, SYK, SYNGR3, SYNJ1, SYNJ2BP, SYT1, SYT3, SYT7, SYT9, SYTL2, SYTL4, TAC1, TAC4, TACR1, TACR2, TARDBP, TBC1D20, TBC1D5, TCAF1, TCAF2, TCF7L2, TEK,
TENM1, TESC, TFDP1, TGFB1, TGFB2, TGFB3, TGFBR1, THY1, TLR2, TLR3, TLR4, TLR7, TLR9, TMF1, TNF, TNFRSF11A, TNFRSF14, TNFRSF1A, TNFRSF4, TNFSF11, TNFSF14, TNFSF15, TNFSF4, TOR1A, TP53,
TPR, TRDN, TRH, TRIAP1, TRIM16, TRIM28, TRIP6, TRPC1, TRPC3, TRPC6, TRPV2, TRPV3, TSG101, TSPAN1, TSPO, TUB, TULP1, TWIST1, UACA, UBR5, UCN, UCN3, UNC13A, UNC13B, UNC13D,
VAMP2, VAMP3, VAMP7, VAMP8, VEGFA, VEGFC, VPS28, VPS37B, VPS4A, VPS4B, VTCN1, VTN, WASL, WFS1, WNK2, WNK3, WNT3A, WNT5A, XBP1, XCL1, XPO4, YWHAB, YWHAE, YWHAG, YWHAH,
YWHAQ, YWHAZ, ZIC1, ZNF205, ZNF384, ZP3, ZP4, ZPR1

Link: http://amigo.geneontology.org/amigo/term/GO:0051050
